ARPC2
Homo sapiens, miEAA, NPInter mature

microRNAs (109):
- hsa-miR-3167
- hsa-miR-92a-1-5p
- hsa-miR-665
- hsa-miR-2052
- hsa-miR-616-3p
- hsa-miR-1976
- hsa-miR-134-5p
- hsa-miR-518a-3p
- hsa-miR-518b
- hsa-miR-3118
- hsa-miR-1224-3p
- hsa-miR-29a-5p
- hsa-miR-450b-3p
- hsa-miR-509-3p
- hsa-miR-876-5p
- hsa-miR-654-3p
- hsa-miR-363-3p
- hsa-miR-943
- hsa-miR-19a-3p
- hsa-miR-570-3p
- hsa-miR-30c-2-3p
- hsa-miR-370-3p
- hsa-miR-25-3p
- hsa-miR-365a-3p
- hsa-miR-545-3p
- hsa-miR-539-5p
- hsa-miR-518c-3p
- hsa-miR-541-3p
- hsa-miR-32-3p
- hsa-miR-890
- hsa-miR-367-3p
- hsa-miR-130a-3p
- hsa-miR-495-3p
- hsa-miR-101-3p
- hsa-miR-518f-3p
- hsa-miR-607
- hsa-miR-200b-5p
- hsa-miR-509-3-5p
- hsa-miR-153-3p
- hsa-miR-373-3p
- hsa-miR-330-3p
- hsa-miR-5688
- hsa-miR-136-3p
- hsa-miR-30c-1-3p
- hsa-miR-651-5p
- hsa-miR-527
- hsa-miR-4266
- hsa-miR-432-3p
- hsa-miR-502-5p
- hsa-miR-885-3p
- hsa-miR-362-5p
- hsa-miR-29b-2-5p
- hsa-miR-130b-3p
- hsa-miR-19b-2-5p
- hsa-miR-20a-3p
- hsa-miR-217-5p
- hsa-miR-1279
- hsa-miR-2276-3p
- hsa-miR-429
- hsa-miR-4317
- hsa-miR-583
- hsa-miR-888-3p
- hsa-miR-586
- hsa-miR-7-2-3p
- hsa-miR-125b-2-3p
- hsa-miR-33a-3p
- hsa-miR-92b-3p
- hsa-miR-608
- hsa-miR-1258
- hsa-miR-4261
- hsa-miR-891b
- hsa-miR-200b-3p
- hsa-miR-1323
- hsa-miR-212-5p
- hsa-miR-494-3p
- hsa-miR-92a-2-5p
- hsa-miR-944
- hsa-miR-1288-3p
- hsa-miR-200c-3p
- hsa-miR-137-3p
- hsa-miR-216a-3p
- hsa-miR-33b-3p
- hsa-miR-138-2-3p
- hsa-miR-224-5p
- hsa-miR-3148
- hsa-miR-149-3p
- hsa-miR-93-3p
- hsa-miR-573
- hsa-miR-19b-1-5p
- hsa-miR-520d-3p
- hsa-miR-628-3p
- hsa-miR-1537-3p
- hsa-miR-510-5p
- hsa-miR-3192-5p
- hsa-miR-556-3p
- hsa-miR-770-5p
- hsa-miR-501-3p
- hsa-miR-4328
- hsa-miR-569
- hsa-miR-500b-5p
- hsa-miR-451a
- hsa-miR-1293
- hsa-miR-889-3p
- hsa-miR-323a-3p
- hsa-miR-3136-5p
- hsa-miR-877-3p
- hsa-miR-371a-3p
- hsa-miR-518d-3p
- hsa-miR-2054
